TSHZ3 (teashirt zinc finger homeobox 3)
Homo sapiens, ChEA3 tissue library, liver

Content: genes co-expressed with the factor in samples of this tissue

Co-expressed genes (300):
DDR2 TWIST2 LPAR1 VIM PCDHGA12 FOXF1 CLIP3 TIMP2 PAMR1 PARVA TUBA1A TBX2 PCDHGC3 EFEMP2 LTBP1 CORO2B SYT11 ANO4 CHN1 GLI2 LAYN COL6A1 GLT8D2 FOXD1 CAMK1G
ARMC9 PIANP FAP TPM2 DIRAS1 NID2 MAP1A BNC2 PDGFRA SOCS5 EPHB2 ADGRA2 ADAM19 CD44 HOXB5 DKK3 PAPPA LOXL1 KIRREL1 FOXL1 WNT5B NALF1 KCNK2 CYBRD1 GPR176
NAV1 MRAS TMEM35A EMILIN1 TRHDE FMN2 FRMD6 SHC3 CTHRC1 LTBP2 GALNT5 WLS DZIP1 RGMB HRH1 HIC1 CACNG7 PPM1AP1 CDH13 BDKRB1 PALLD PRDM8 PXDN SMAD3 RP11-404P21.8
NTM PCDHGA11 TPBG TCEAL7 PCDH18 SHANK1 JCAD GPX8 ZEB1 DNAJC18 SMIM43 TAGLN EDIL3 FMN1 TWSG1 CHRM2 COL6A3 MICAL2 AK5 ANGPTL2 ALDH1L2 LGALS1 ITGA2 MMP2 PCDHGB7
POPDC1 MMP14 C14orf132 KCTD10 PEA15 TBX5 ARMCX2 SFRP1 CSDC2 F2R NUDT11 LRRC17 COL1A1 ZMIZ1 PDE5A CDH11 DNAI3 BDKRB2 UCHL1 SCARF2 SYNC ZNF469 COL12A1 AP2M1 APCDD1L
MXRA7 CPT1C ADAMTS2 GREM1 MYL9 ACVR1 FZD1 VAMP3 SEPTIN11 CBARP TNC PDLIM4 SGIP1 RTN4 MARVELD1 NCS1 MYLK SYDE1 RHOQ COL5A2 MSRB3 KCND2 NES MARCHF4 RPS6KA2
COL6A2 GAL3ST4 MAP1B RAI14 CKAP4 AFAP1 VASN ADAMTS14 SH3RF3 PGM5P4 MAMDC2 PKD2 SSC5D PRKD1 COL16A1 VEGFC EHD2 CLIC4 CALU SH3PXD2A CEND1 FGF2 SGCB COL1A2 TENM4
FHOD1 FN1 ACTG2 PHLDB1 FGF5 PCDHGB5 FZD6 ITGB1 FJX1 C11orf87 CAND2 HTR7P1 NACAD LOXL2 SIX1 IGFBP6 MEIS3 CLMP TPM4 ADAMTSL1 SEMA7A PLPPR4 IGFBP4 CDKN1A ARHGEF17
TRIM62 TAGLN3 ZFPM2 VPS35L ARHGEF10 HOXB2 MDGA1 ABCC1 MAP4 SH3PXD2B IL11 PYGO1 DSE TMEM158 SERPINH1 SPRED1 RP11-686D22.7 S1PR3 C8orf48 KANK2 HOXB3 PRNP UACA SLC45A1 SPARC
IFI16 GAS6 GPSM1 SCARA3 FZD7 CAVIN3 SKI DACT1 ATP6V0CP3 RRAGC NIPAL3 CNTNAP1 CD248 ACTN1 PTPN1 P4HA3 INA BDNF PCDHGA4 ADAM33 DCN SVIL SIX4 HSPB7 TSPYL5
GJA3 LRRN4CL PRSS12 NFIX NLGN2 RPL7AP28 SPRED3 NGF AL022397.1 GFPT2 AC008522.1 SV2A GNA12 SVEP1 P3H3 MXRA8 TRPA1 MTCL3 MRGPRF RNF112 DSEL SLC20A1 F2RL2 TRAM2 ANXA5
GDF5 FAM131B FKBP14 GNAI2 RUNX1 FSTL1 IFNE MRC2 IGFBP5 RFLNB TMEM237 RAB34 NLGN4Y KITLG TRBV5-8 TMTC1 COL8A1 PCDHGB3 ABR FKBP9 AXL ARHGAP23 STC1 NRP1 RP11-579D7.8
